Organism: Candida parapsilosis CDC317
Source: Gene Ontology annotations
Aspect: biological process
Evidence codes: IEA electronic annotation

Genes annotated directly (1):
- PMA1 (H(+)-exporting P2-type ATPase): acts upstream of or within, IEA

GO term: regulation of intracellular pH
Any process that modulates the internal pH of a cell, corresponding to a change in hydrogen ion concentration.
Identifier: GO:0051453
Synonyms: cell pH regulation; cellular hydrogen ion homeostasis; cellular pH regulation; pH regulation in cell; proton homeostasis; regulation of cell pH
Parent terms: is a regulation of pH; is a intracellular monoatomic cation homeostasis; is a regulation of biological quality
